Halobacterium salinarum (strain Shark): curated Gene Ontology annotations
Source: UniProt-GOA
Evidence codes: EXP inferred from experiment

plasma membrane (cellular component, GO:0005886)
- hop (Halorhodopsin): located in, EXP PMID:8541296
